Set: carbohydrate metabolic process
Species: Homo sapiens
Database: Harmonizome dataset GO Biological Process Annotations 2025
Description: The chemical reactions and pathways involving carbohydrates, any of a group of organic compounds based of the general formula Cx(H2O)y. Includes the formation of carbohydrate derivatives by the addition of a carbohydrate residue to another molecule. (Gene Ontology, GO_0005975)
Link: http://amigo.geneontology.org/amigo/term/GO:0005975
Set type: biological process
Association: gene-biological process associations from curated gene annotations
Measurement: association by literature curation

Genes (86):
- A4GNT (alpha-1,4-N-acetylglucosaminyltransferase)
- ADRB3 (adrenoceptor beta 3)
- AKR1B1 (aldo-keto reductase family 1 member B)
- AKR7A2 (aldo-keto reductase family 7 member A2)
- ALDH1B1 (aldehyde dehydrogenase 1 family member B1)
- ALDH2 (aldehyde dehydrogenase 2 family member)
- AMY1A (amylase alpha 1A)
- AMY1B (amylase alpha 1B)
- AMY1C (amylase alpha 1C)
- AMY2A (amylase alpha 2A)
- AMY2B (amylase alpha 2B)
- B3GAT1 (beta-1,3-glucuronyltransferase 1)
- B3GAT2 (beta-1,3-glucuronyltransferase 2)
- B3GAT3 (beta-1,3-glucuronyltransferase 3)
- B4GALNT1 (beta-1,4-N-acetyl-galactosaminyltransferase 1)
- BPGM (bisphosphoglycerate mutase)
- CASD1 (CAS1 domain sialic acid O acetyltransferase 1)
- CHST1 (carbohydrate sulfotransferase 1)
- CHST7 (carbohydrate sulfotransferase 7)
- CS (citrate synthase)
- DERA (deoxyribose-phosphate aldolase)
- DPM3 (dolichyl-phosphate mannosyltransferase subunit 3, regulatory)
- ENOSF1 (enolase superfamily member 1)
- FGGY (FGGY carbohydrate kinase domain containing)
- FUT1 (fucosyltransferase 1 (H blood group))
- FUT2 (fucosyltransferase 2 (H blood group))
- FUT3 (fucosyltransferase 3 (Lewis blood group))
- FUT4 (fucosyltransferase 4)
- FUT5 (fucosyltransferase 5)
- FUT9 (fucosyltransferase 9)
- GAL3ST3 (galactose-3-O-sulfotransferase 3)
- GAL3ST4 (galactose-3-O-sulfotransferase 4)
- GALK2 (galactokinase 2)
- GALM (galactose mutarotase)
- GALNT15 (polypeptide N-acetylgalactosaminyltransferase 15)
- GALNT3 (polypeptide N-acetylgalactosaminyltransferase 3)
- GCNT3 (glucosaminyl (N-acetyl) transferase 3, mucin type)
- GCNT4 (glucosaminyl (N-acetyl) transferase 4)
- GLB1 (galactosidase beta 1)
- GLO1 (glyoxalase I)
- GNPDA1 (glucosamine-6-phosphate deaminase 1)
- GNPTAB (N-acetylglucosamine-1-phosphate transferase subunits alpha and beta)
- GNPTG (N-acetylglucosamine-1-phosphate transferase subunit gamma)
- HAS3 (hyaluronan synthase 3)
- IDH2 (isocitrate dehydrogenase (NADP(+)) 2)
- IDH3A (isocitrate dehydrogenase (NAD(+)) 3 catalytic subunit alpha)
- IDH3G (isocitrate dehydrogenase (NAD(+)) 3 non-catalytic subunit gamma)
- MAN1B1 (mannosidase alpha class 1B member 1)
- NAGA (alpha-N-acetylgalactosaminidase)
- NAGPA (N-acetylglucosamine-1-phosphodiester alpha-N-acetylglucosaminidase)
- NAT8 (N-acetyltransferase 8 (putative))
- NEU3 (neuraminidase 3)
- PCDHB16 (protocadherin beta 16)
- PGGHG (protein-glucosylgalactosylhydroxylysine glucosidase)
- PGM1 (phosphoglucomutase 1)
- PGM5 (phosphoglucomutase 5)
- PHKA2 (phosphorylase kinase regulatory subunit alpha 2)
- PHKG1 (phosphorylase kinase catalytic subunit gamma 1)
- PIGQ (phosphatidylinositol glycan anchor biosynthesis class Q)
- POMK (protein O-mannose kinase)
- RPE (ribulose-5-phosphate-3-epimerase)
- RPEL1 (ribulose-5-phosphate-3-epimerase like 1)
- SHPK (sedoheptulokinase)
- SIAE (sialic acid acetylesterase)
- SLC2A2 (solute carrier family 2 member 2)
- SLC2A3 (solute carrier family 2 member 3)
- SLC2A4 (solute carrier family 2 member 4)
- SLC2A5 (solute carrier family 2 member 5)
- SLC2A8 (solute carrier family 2 member 8)
- SLC35A1 (solute carrier family 35 member A1)
- SLC5A2 (solute carrier family 5 member 2)
- ST6GAL2 (ST6 beta-galactoside alpha-2,6-sialyltransferase 2)
- ST6GALNAC3 (ST6 N-acetylgalactosaminide alpha-2,6-sialyltransferase 3)
- ST6GALNAC4 (ST6 N-acetylgalactosaminide alpha-2,6-sialyltransferase 4)
- ST6GALNAC5 (ST6 N-acetylgalactosaminide alpha-2,6-sialyltransferase 5)
- ST6GALNAC6 (ST6 N-acetylgalactosaminide alpha-2,6-sialyltransferase 6)
- ST8SIA1 (ST8 alpha-N-acetyl-neuraminide alpha-2,8-sialyltransferase 1)
- ST8SIA2 (ST8 alpha-N-acetyl-neuraminide alpha-2,8-sialyltransferase 2)
- ST8SIA3 (ST8 alpha-N-acetyl-neuraminide alpha-2,8-sialyltransferase 3)
- ST8SIA4 (ST8 alpha-N-acetyl-neuraminide alpha-2,8-sialyltransferase 4)
- ST8SIA5 (ST8 alpha-N-acetyl-neuraminide alpha-2,8-sialyltransferase 5)
- ST8SIA6 (ST8 alpha-N-acetyl-neuraminide alpha-2,8-sialyltransferase 6)
- TAC4 (tachykinin precursor 4)
- TFF1 (trefoil factor 1)
- TKFC (triokinase and FMN cyclase)
- XYLB (xylulokinase)
